Disease: familial progressive hyper- and hypopigmentation
Species: Homo sapiens
Database: GenCC gene-disease validity submissions
Identifier: MONDO:0017239

Genes (1):
- KITLG (KIT ligand): supportive (autosomal dominant, Orphanet) PMID:21368769
